Organism: Rattus norvegicus
Source: Gene Ontology annotations
Aspect: molecular function
Evidence codes: IBA biological aspect of ancestor; IEA electronic annotation; ISO sequence orthology

Genes annotated directly (2):
- Ptgdr2: enables, ISO
- Ptgfr: enables, IEA; IBA; ISO

GO term: prostaglandin F receptor activity
Combining with prostaglandin F (PGF (2-alpha)) to initiate a change in cell activity.
Identifier: GO:0004958
Synonyms: PGF(2-alpha) receptor activity
Parent terms: is a prostaglandin receptor activity
